Organism: Homo sapiens
Source: Enrichr library Rummagene transcription factors
Set type: gene sets mined from supplementary tables of open-access papers
Resource: https://rummagene.com/

Genes (153):
HTT DNASE1L3 NRDC SERPINE2 OR10G2 BASP1 LECT2 MKLN1 SHCBP1L MMP13 SPATA31C1 XXYLT1 ARID5B LAMC1 MLLT3 SMAD6 DLG2 LRP6 TRMT9B H4C14 UBE2Z H4C15 H4C2 TMEM207 H4C1
RBM43 SPATA31E1 ZNF326 SPATA31A5 NRIP1 CYRIA TRMT1 DIAPH3 EPC1 PPFIA3 H4C12 DIP2B DNAH9 OR4E2 ROR2 H2BC5 CDK14 NMI PPP3CA ASAP1 MAGI1 H2AC4 H1-6 TNFAIP6 TRPM4
SEMA3A SPRED2 ARX SNF8 ATP1A1 STMN4 PIP4K2A OR10G3 IGFN1 KIAA1217 RIF1 H2AC8 SPATA31A1 H4C6 PHETA1 OR4E1 FNDC3B H3C13 H4C9 TMEM9 MYOM1 NCKAP5 IER2 SPATA31A3 RPS6KA2
H4C16 H3C15 RBM11 JAKMIP2 GPR107 LIPI CADPS2 GUCY1A2 NFATC2 PKP1 FOCAD MYO10 IL1RAP DAPK1 H1-3 FRZB CAPRIN1 RPP14 KCNE4 HFE H4C4 PTK2B ATOH8 STARD13 NAPG
HMGB1 ATP5MC1 H4C13 CCDC7 TRIB1 RGS1 NAT10 TIPARP HMCN1 SLC24A3 SH2B3 H4C8 CSRNP3 SPATA31A6 HRC TRIM35 MMP12 H1-4 SPATA31A7 CAV2 LRRC8D MYL12B AFF1 SPATA31C2 H4C11
MMP3 TAS2R16 CYYR1 SSR3 TMPO IGF2BP1 H4C5 NACC1 SPINK1 H4C3 LYL1 MYL12A TP63 ST3GAL5 TCF12 LIN7B CAV1 SGIP1 TGFBI SH3PXD2A MFHAS1 SLC10A7 FNBP1 APCDD1 H1-2
ABHD6 GIP H3C14

Set: PMC7608835-aba3058 Table S4.xlsx-EWS-FLI1 RING1B SEnh-Genes Containing RING1B EWSR1-FLI1 Superenhancers FLI1
Study: PMC7608835
